iModulon: Fe-S Cluster iModulon
Species: Acinetobacter baumannii AB5075
Database: iModulonDB, dataset precise139
Function: Fe-S cluster assembly
Category: Energy metabolism
Method: independent component analysis of an RNA expression compendium
Expression variance explained: 0.44%

Member genes:
- ABUW_1857: Glu-tRNA amidotransferase [Translation, ribosomal structure and biogenesis]
- ABUW_1858: acyl-CoA dehydrogenase [Lipid transport and metabolism]
- ABUW_1859: hypothetical protein
- ABUW_1860: hypothetical protein [Function unknown]
- ABUW_1861: ring hydroxylating dioxygenase, Rieske [Inorganic ion transport and metabolism]
- ABUW_1862: aromatic-ring-hydroxylating dioxygenase beta subunit [Secondary metabolites biosynthesis, transport, and catabolism]
- ABUW_1863: short-chain dehydrogenase/reductase [Lipid transport and metabolism]
- ABUW_1864: 2Fe-2S iron-sulfur cluster binding domain protein [Energy production and conversion]
